# TSHZ3

Organism: Homo sapiens
Source: miEAA, NPInter mature

microRNAs (3):
hsa-miR-155-3p, hsa-miR-25-3p, hsa-miR-30b-3p
